Organism: Rattus norvegicus
Source: Rat Genome Database disease ontology annotations
Evidence codes: ISO sequence orthology

Genes annotated directly (1):
- Cox6b1 (cytochrome c oxidase subunit 6B1): ISO from OMIM; ISO from ClinVar PMID:25741868

Disease: mitochondrial complex IV deficiency nuclear type 7
A COX deficiency, benign infantile mitochondrial myopathy that has material basis in homozygous mutation in the COX6B1 gene on chromosome 19q13.12.
Identifier: DOID:0070494
Synonyms: MC4DN7
Parent terms: is a autosomal recessive disease; is a COX deficiency, benign infantile mitochondrial myopathy
